Motor Cortex-cross-species cluster-Sst+ Chodl+ GABAergic Neuron
Homo sapiens, Enrichr library Azimuth 2023

Set type: marker genes of a cell type
Resource: https://azimuth.hubmapconsortium.org/

Genes (9):
ANAPC1P1, AOX1, CHODL, DSP, LINC01014, OTOF, SST, STAC, TENT5A
